Disease: communication disorder
Species: Rattus norvegicus
Database: Rat Genome Database disease ontology annotations
Description: A specific developmental disorder that involves specific developmental disorders of speech and language.
Identifier: DOID:2033
Synonyms: Acquired Communication Disorder; acquired communication disorders; Childhood Communication Disorder; childhood communication disorders; Communication Disabilities; Communication Disability
Parent terms: is a specific developmental disorder; is a Neurobehavioral Manifestations; is a Neurodevelopmental Disorders
Child terms with annotated genes: agnosia (76); learning disability (171); Social Communication Disorder (1); speech disorder (176); language disorder (211)
Further genes annotated only to more specific terms: 493
Evidence codes: ISO sequence orthology

Genes annotated directly (3):
- Col6a3 (collagen type VI alpha 3 chain): ISO PMID:35642741
- Ddb1 (damage-specific DNA binding protein 1): ISO PMID:35642741
- Ndufa11 (NADH:ubiquinone oxidoreductase subunit A11): ISO PMID:35642741
